microRNA family: let-7-5p/98-5p (seed GAGGUAG)
Species: Homo sapiens
Database: TargetScanHuman 8.0
Description: Members: hsa-let-7a-5p UGAGGUAGUAGGUUGUAUAGUU; hsa-let-7b-5p UGAGGUAGUAGGUUGUGUGGUU; hsa-let-7c-5p UGAGGUAGUAGGUUGUAUGGUU; hsa-let-7d-5p AGAGGUAGUAGGUUGCAUAGUU; hsa-let-7e-5p UGAGGUAGGAGGUUGUAUAGUU; hsa-let-7f-5p UGAGGUAGUAGAUUGUAUAGUU; hsa-let-7g-5p UGAGGUAGUAGUUUGUACAGUU; hsa-let-7i-5p UGAGGUAGUAGUUUGUGCUGUU; hsa-miR-4458 AGAGGUAGGUGUGGAAGAA; hsa-miR-4500 UGAGGUAGUAGUUUCUU; hsa-miR-98-5p UGAGGUAGUAAGUUGUAUUGUU
Method: default predictions from seed matches in 3' UTRs; a lower score predicts stronger repression

Cumulative weighted context++ score -0.4 or lower (275):
CCL3L3, INTS6L, ZBTB37, BZW1, POLR2D, ZBTB8B, PBX2, SMARCAD1, SLF2, ARID3A, PEX11B, CD200R1, FAM222B, PBX3, PIGA, HIC2, IGSF1, WNT9A, UGCG, SNX30, THRSP, NME4, CDC25A, IGF2BP3, C8orf58,
RRM2, ZNF689, GEMIN7, AC010441.1, DDX19B, TMEM41A, SLC5A9, CASP3, SMIM3, NYNRIN, HAND1, LPGAT1, MAPK6, AMT, VSTM5, CPEB4, PPP1R15B, ADAMTS8, RGS16, ZBTB26, LRIG2, ERO1A, AIFM1, ZNF341, DDX19A,
TMEM178B, GNG5, TMEM234, SLC66A1, ATPAF1, ARHGEF38, KCTD21, IL13, ATOSB, SOCS4, GPR63, UTRN, EDN1, TNFSF9, CCL7, ICMT, GRIN2B, NHLRC3, TP53, TET3, RDH10, CYB561D1, SLC52A3, KLHDC8B, LIPT2,
CLDN12, EOGT, SKIDA1, BEND4, CEP135, PAPPA, FAS, ZNF275, TBKBP1, BACH1, SLC25A27, LRIG3, CRCT1, ZNF784, TRIM71, STIMATE, PDE12, IGF2BP2, S100A8, SPRYD4, GLRX, TGFBR1, PLA2G3, ARL4D, ZC3HAV1L,
HOXA1, RAMAC, GAN, GALC, CCR7, SMC1A, E2F6, CCDC71L, RSPO2, SLC35D2, YOD1, PLEKHG7, NDST2, CDK8, CPEB1, SCN4B, RDX, FASLG, PARD6B, MED8, AKAP19, SOCS1, IGF1R, GALE, RNFT1,
ZNF280B, DUSP22, CCND2, TTLL4, ZNF512B, NGF, PXT1, DTX2, COL27A1, UHRF2, XKR8, LORICRIN, P4HA2, SKIL, DPP3, DNAAF9, CPEB3, ICOS, E2F5, EIF4G2, AC008443.1, PALD1, GIPC1, SLC25A18, XRN1,
ONECUT2, GPR26, RAB15, AGO4, PGRMC1, IQCB1, LIN28B, NME6, TARBP2, CCNJ, RBMS1, PTAFR, BEGAIN, MAP3K13, RAB11FIP4, STX3, PBX1, B3GNT1, DDI2, FIGN, PRKAR2A, TGFBR3, SREK1IP1, MIB1, AP1S1,
HTR1E, IGDCC3, BZW2, PRPF38B, GATM, ARK2C, FRMD4B, LIMD2, AC068987.1, POTEM, ADRB3, MAP4K3, THRA, DPF2, HMGA1, SCYL3, MDM4, CCL3, USP44, CDIN1, CPEB2, RIOK3, POTEG, HOXA9, FOXP2,
KCTD17, LIN28A, KLHL23, SALL4, TMPPE, SIRAL2, USP38, YPEL2, ACVR1C, ADAMTS15, PIGU, NEK3, TTC31, ARID3B, ITGB3, ZNF710, FZD3, COIL, GNPTAB, DIAPH2, ARG2, ZNF451, RIMOC1, ZNF70, POU2F1,
KCNJ11, MYCN, CCNF, QARS, CDC42SE1, GALNT1, BIN3, TSPYL5, SMUG1, PSORS1C2, KPNA5, GXYLT1, UFM1, MXD1, ZBTB16, ADRB2, PCTP, PTAR1, AEN, CDC34, PPARGC1B, TMC7, ISLR, CYP19A1, POLR3D,
NRAS, HOXB1, DNAJC1, DUSP16, MARS2, HMGA2, ZC3H3, CDKN1A, IL10, NR6A1, LCOR, RFX6, ABCB9, CHRNA7, MYO1F, CCL3L1, IGF2BP1, DPH3, APBB3, COL1A2, PRSS22, NSMCE2, CNTRL, RNF20, CPA4

Score from -0.4 to -0.2 (566):
SLC30A6 HIF3A CD86 TRIM41 EPHA4 MOSMO ELOVL4 ST3GAL1 BACE2 ADRB1 BTG2 ZC3H10 INPP5A SYT2 STARD3NL CRK MAP3K1 COL4A6 RALB NUMBL CERT1 SYNCRIP SP8 RUNX1T1 POGLUT1
DUSP4 CHST3 PRDM5 WNK3 LRATD2 MSI2 GPR132 SLC30A1 GPATCH2 CACNG4 MED6 RNF44 MEX3A IRGQ PRLR SLC6A5 WASL KCTD16 ADIPOR2 PPTC7 GPATCH3 CAPN3 WDR37 CEBPD ASPNAT
RRP1B PPP1R16B COL9A3 PDSS1 KPNA4 ABCC10 CADM2 LRRC10B DYRK1A ANKRD52 PURB EPHA3 COL1A1 BCL2L1 SEC14L5 VAV3 NAA20 TNIK SENP2 KLHL13 KCNQ4 TTL SNN CLOCK ARL5A
GOLGA7 SOST ABCC5 PCGF3 PLPP6 MYCL ERGIC2 CHRD ABHD17C CCNY CGNL1 AGO1 HAS2 THAP9 SPIRE1 ITGB8 CHD7 EDEM3 WNT9B EEF2K CEMIP2 PXDN RUFY3 MYO5B DENND6A
HIC1 TECPR2 LRRC20 GABRA6 STXBP5 OSBPL3 ASAP1 CLASP2 ETV3 MFAP3L SDK1 CASKIN1 BTBD3 NOVA1 TRABD CHUK SLC60A1 ZBTB5 YBX2 CALU BTBD9 RTL9 VANGL2 PLD3 HBEGF
SPINDOC SLC7A14 KLHL6 SLC8A2 USP47 XK TNFRSF1B GDF6 NID2 TMEM26 PRDM1 SLC30A4 KLHL31 DCAF15 TSC22D2 MEIS1 FBXO32 TAB2 RASL10B EMB ADAMTS5 RP11-480I12.4 CRTAP LSM11 ATXN1L
RALGPS1 HOXD1 C3orf52 BCAP29 CARNMT1 SLC25A4 SPRED3 GOLGA4 VSNL1 TGDS KCTD10 HIP1 CALN1 LIPH FNDC3A ITSN1 KCNJ3 PARM1 SLC20A1 GPR137 SLC16A14 ZSWIM4 CCNJL ELP1 GPAT3
ZNF10 SLC16A10 POC1B-GALNT4 RNF7 SLC16A9 ZNF879 PTPRU GALNT2 ZPLD1 ZBTB39 LIMK2 MAP3K3 KLK10 ZNF473 KLF9 ATP2B4 STARD13 ADAM15 TRIM67 AHCTF1 ACAP3 B3GAT1 LBR MAP3K2 CASP5
PLXNA4 LMX1A GYG2 SLC2A12 TET2 YTHDF3 SUCLG2 STRBP TPP1 XKR7 PLXND1 PARP8 SEC16B SENP5 ACP3 ALKBH1 DCUN1D2 BCL7A SBK1 CPED1 SLC25A32 AMER3 GRID2IP STAB2 PRRX1
AKAP6 CFL2 HS2ST1 NPEPL1 SREK1 VASH2 SCN11A NEK9 ZNF516 RORC GNAL RTCA MEIS2 CRY2 SLC12A9 LIMD1 GSG1L CCND1 TBX5 IKBKE PPP2R2A CTNS DCX ATG16L1 XKR4
KCNA6 NEMP1 COL4A5 PCDH20 NHLRC2 PRMT2IP NKIRAS2 PEG10 PALM3 TSC1 BCAT1 PDHB SLC4A4 ELF4 ULK2 PDP2 TXLNA P2RX1 DPH1 COL4A1 CCDC144A GALNT15 IMPG2 PKIA DHX57
CACNA1I SOWAHA TRANK1 ZCCHC3 SCD TEAD3 MGA CTDSPL2 PCDH19 SLC1A4 DUSP9 GCNT4 PXMP4 DKK3 MBTD1 MOB4 GDPD1 CBX2 FKRP MSN SLC6A1 SEC14L1 USP6 GPR156 KREMEN1
SLCO5A1 SYT1 COL4A2 SH2B3 MBTPS2 TEX261 RAG1 VPS26B LBH UBE2G2 MYORG SLK EFHD2 PPARGC1A RB1 PRKAB2 ZNF391 DNAJB9 HOXC11 TIMM17B CACFD1 NOL4L NEFM EGLN2 TRIB2
ARRDC4 ARHGEF15 NXT2 GPR61 XKRX NRK GPAT4 ATXN7L3 TRIB1 TMEM65 SAMD12 RAB8B ERP29 DLGAP4 TRHDE SRGAP3 HIPK2 ZFYVE26 SWT1 MED28 DCPH1 LINGO1 AFF2 IDH2 TSPAN18
MIOS FSD2 TMEM143 ACSL6 PLEKHO1 NEXMIF PMAIP1 TMPRSS2 SOX13 CCSAP B3GNT7 GABPA DAPK1 DTX4 MLLT10 CDH22 ATP2A2 OSTF1 GREB1L SEMA4G KIF2A DAGLA CSRNP3 APBA1 COL14A1
RICTOR CPSF4 PLA2G15 BLOC1S5 ACVR1B RGS17 UNC5A PSENEN LRRC8B GNS POGZ NUP155 MDFI PI4K2B CALM1 DLC1 PRR18 FNIP2 ESPL1 PLEKHA8 HSPE1-MOB4 CHSY3 ONECUT3 RCN1 GK5
CBX5 SPEG MYCBP SEC31B BLOC1S6 ACER2 APPBP2 CYP46A1 MEF2D RBFOX1 BSND CECR2 MARCHF9 ONECUT1 GAS7 HECTD2 SLC9A9 CEP164 POU6F2 C19orf47 PPP3CA SSH1 LUC7L3 PDPR AGO3
PTPRD FZD4 COL24A1 RNF152 HOOK1 PIAS4 STK40 ARHGAP28 VGLL3 TMEM255A USP21 TENM2 CACNB4 ANGPTL2 MMP11 ENTREP2 HTR4 PDGFB CBL ZNF641 ZNF200 SNAP23 GRIK2 CLP1 ERGIC1
GHR FAM135A RBFOX2 STARD9 GRPEL2 COL9A1 PRKAA2 LYVE1 CTPS1 HABP4 SEMA4C PANX2 CBFA2T3 AMOT GPR157 AC140061.12 ZBTB10 KIAA1958 ZNF583 IGDCC4 IRS2 ADAMTS1 ACVR2B SECISBP2L IGLON5
TRPM6 STX17 CCDC141 EEA1 CANT1 TMEM121B DPYSL3 POTEE EGR3 NAA30 IKZF2 TSPEAR PKN2 RNF38 CERCAM PHACTR2 SLC25A24 KCNK6 RAB40C PITPNM3 FAM43A ST8SIA1 KDM3A DMP1 ZNF697
CPD GTF2I FBXO30 ZNF202 ZNF774 YY1 ARHGEF7 THBS1 HK2 PAX3 LDB1 SMARCC1 ARL6IP6 TMOD2 BMP5 RCSD1 COL15A1 KCNC1 MIEF1 SLC5A6 MTUS1 AC023632.1 SH3RF3 GPCPD1 RPUSD2
DIPK2B SLC6A15 SURF4 FNIP1 TLNRD1 ABL2 ADAMTS14 SALL3 HDX CDV3 BRWD3 LOXL4 LGR4 PLXNC1 ARHGAP20 BDP1 ZNF362 NKD1 ETNK2 CLCN5 ERCC4 ANKRD46 LMLN STEAP3 DUSP1
WARS2 CDCA8 NIPAL4 PLEKHH1 DLST ATP8B4 SULF2 BTF3L4 OSMR E2F2 ATXN7L3B SMCR8 STOX2 MYRIP OLR1 INSR

Score weaker than -0.2, or not scored (366):
DST, CDYL, GPC4, NLK, CTB-54O9.9, CEP20, OTUB2, FARP1, CHD4, EIF2S2, DDN, ADCY9, VCPIP1, DNAJC10, RAB30, SNX16, SLC10A6, XPOT, WDFY2, LONRF3, NKAP, DYRK2, MEF2C, GDAP2, FAXC,
PDZD8, CASK, CTIF, DAB1, FGD6, ANKRD28, DNAH10OS, CLPB, MGAT4A, PCYOX1, L2HGDH, SYNJ2BP, PAK1, PLCXD3, B3GAT3, APC2, NNT, RNF170, GPR137C, ZNF322, STK24, MRS2, DICER1, XYLT1, ZNF652,
HECTD4, ALPK3, AMMECR1L, ROBO1, MATCAP1, RSF1, KATNBL1, AKT2, EDA, ATP2B3, DARS2, MAPK8, TOR1AIP2, DORIP1, KCNV1, WDFY4, SOCS7, SESTD1, RNF217, RGMA, SNX17, FRAS1, SUV39H2, B3GALT1, SRGAP1,
PLEKHA3, FBXL19, MON2, ITGA1, CCDC93, NEDD4L, BSN, SLC31A1, PUDP, SLC22A23, PIK3CA, DNA2, KLHL36, ZNF644, LRRC59, IGF1, KLF8, NTN1, GAREM1, STAT3, DENND11, LYSET, ZNF354B, NALF1, KIF21B,
HAND2, SAP30L, INTS2, BNC2, NCOR1, MTDH, PYGO2, INTU, DMD, CPM, REL, SUB1, JOSD1, SBNO1, SREBF2, FGF11, FGF5, A1CF, DNAJB14, VCF1, DVL3, MEGF11, LCORL, FADS3, RANBP2,
PPP1R12B, KATNAL1, PLAGL2, EIF2B2, FRMD5, ATG4B, IPO11, PLXNA2, CELF1, ZNF740, CHRFAM7A, KCNC2, RP11-766F14.2, HIF1AN, MTRES1, EXOC5, NOS1, CCNT2, CYTH3, SMAD2, USP12, PCYT1B, TMEM167A, ARMC8, CRBN,
KIAA1549, GOPC, PLD5, TFR2, SESN3, SRD5A3, TMTC3, MLXIP, FAM234B, HLF, PHF8, WAPL, HELZ, KMT2D, ACVR2A, MICAL2, ANKRD33B, SYT11, RIMS3, KCNJ6, GALNT4, TAF9B, TMEM233, NAPEPLD, SYT7,
SLC26A9, TMX4, DUSP7, TTC39C, GAB2, ZNF783, SLC10A7, KMT2E, CHIC1, STRN, BAHD1, PIK3IP1, CHD9, OTUD3, NIPA1, RRAGD, BBX, RAVER2, IKBKE-AS1, SPATA13, ZKSCAN5, ZNF354A, FNDC3B, C9orf40, KCNC3,
MVB12B, RASL10A, RASGRP1, GOLT1B, RPS6KA3, GRK3, UBN2, KHNYN, ZNF282, DNAL1, CNOT2, AKAP5, MAP3K9, FASTK, UGGT1, CDK14, CEP85L, NCBP3, GJA9, RBM38, IL6R, SEMA4F, TNFAIP3, GABRB1, PAX2,
GABBR2, ALDH6A1, INO80D, FREM2, ATP6V1C1, FRS2, RAB3GAP2, COL3A1, FOXP1, GRIN3A, BMPR1A, KCMF1, ARFGEF3, TASOR, SACK1G, MTMR3, LZIC, SNX6, PAWR, SLC38A9, EZH1, SPTBN4, SLC60A2, SPATA2, SCN5A,
MAP4K4, G3BP1, SLC30A7, GJC1, EIF5B, MBD2, KPNA1, TMED5, ZNF74, SCRT2, SPOCD1, BMP2, SOX6, MSANTD3, DSG3, TXLNG, SULF1, RIMKLA, CACNA1E, ZSWIM5, DOCK3, COL11A1, KIAA0930, CRB2, FHIP2B,
CNNM2, USP32, ETNK1, DCAF8, PACS2, CILK1, DCUN1D3, KCTD15, NKAPD1, SCARA3, RP1-170O19.20, ZNF462, WNT1, PGM2L1, TIA1, NCOA1, VEZT, ZNF566, ARL5B, SCN8A, NLN, ACER3, SFMBT1, ANKFY1, HCFC2,
RBMS2, TOB2, MAPK1IP1L, SLC45A4, HDLBP, CNOT6L, SMIM13, USP49, IPO9, CDK6, REEP1, CSNK2A1, PRR14L, LRFN4, CMTM6, ADGRL3, NSD1, ATAD2B, UTP15, SNX1, GRAMD1B, LEPROTL1, OTOF, AGAP1, TRIOBP,
SFT2D3, TMEM135, USP24, ZNF620, ZNF24, MTMR12, TAOK1, WIPI2, DNAJA2, STYX, AAK1, FSTL4, THOC2, AASS, SCUBE3, KCNC4, CBARP, ERCC6, PAG1, LTN1, TUT4, ENTPD7, ARPP19, RADIL, ELK4,
DZIP1, COL5A2, PRORP, C1GALT1, TSPAN2, RBPJ, FBXO45, TUSC2, MGLL, NAP1L1, HNRNPA1, GREB1, MPST, RAB22A, FBXO21, YAF2
